Organism: Mus musculus
Source: Alliance of Genome Resources curated wild-type expression
Aspect: anatomical structure

Genes expressed here (1):
- Bcl11b (B cell leukemia/lymphoma 11B): (TS24, immunohistochemistry) PMID:25511173

Structure: hard palate mesenchyme
Identifier: EMAPA:18954
Parent terms: is a palate mesenchyme; part of hard palate
